Structure: follicle cell of primordial follicle
Species: Mus musculus
Database: Alliance of Genome Resources curated wild-type expression
Identifier: EMAPA:31247
Parent terms: is a ovary follicle cell; part of ovary primordial follicle
Aspect: anatomical structure

Genes expressed here (14):
- Arid3a (AT-rich interaction domain 3A): (TS28, RNA in situ)
- Ccm2 (cerebral cavernous malformation 2): (TS28, immunohistochemistry) PMID:26386873
- Cyp51 (cytochrome P450, family 51): (TS28, immunohistochemistry) PMID:18937335
- Dcaf12l1 (DDB1 and CUL4 associated factor 12-like 1): (TS27, RNA in situ)
- Foxl2 (forkhead box L2): (TS28, RNA in situ) PMID:15059956
- Foxl2os (forkhead box L2, opposite strand): (TS27, RNA in situ)
- Gata4 (GATA binding protein 4): (TS28, immunohistochemistry) PMID:15963769
- Kpna2 (karyopherin subunit alpha 2): (TS28, RNA in situ)
- Nlrp9b (NLR family, pyrin domain containing 9B): (TS28, immunohistochemistry) PMID:32399794
- Nr5a1 (nuclear receptor subfamily 5, group A, member 1): (TS27, RNA in situ) PMID:16003771
- Nr5a2 (nuclear receptor subfamily 5, group A, member 2): (TS27, RNA in situ) PMID:16003771
- Pdcd10 (programmed cell death 10): (TS28, immunohistochemistry) PMID:26386873; (TS27, immunohistochemistry) PMID:26386873
- Tgfbr3 (transforming growth factor, beta receptor III): (TS28, immunohistochemistry) PMID:18236212
- Wt1 (WT1 transcription factor): (TS27, RNA in situ)
